# HP_INCREASED_SKULL_OSSIFICATION

Organism: Homo sapiens
Source: MSigDB 2026.2.Hs, Human Phenotype Ontology

Increased skull ossification. An increase in the magnitude or amount of ossification of the skull. [https://orcid.org/0000-0002-0736-9199]

Members (8):
BORCS5, CSF1R, HGSNAT, RBL2, SGSH, HHAT, NAGLU, VCP

Exact source: HP:0004330
